KCNH8 (Homo sapiens): relations recorded in MSigDB transcription factor motif sets

KCNH8 has its expression controlled by GTF3A; HNF1A; LEF1; REST; TFAP2A; TFAP2C.